Miller Dieker syndrome
Homo sapiens, DisGeNET, all sources

UMLS: C0265219
Class: Disease or Syndrome

Score 0.3 or more (29):
- PAFAH1B1 (platelet activating factor acetylhydrolase 1b regulatory subunit 1)
- YWHAE (tyrosine 3-monooxygenase/tryptophan 5-monooxygenase activation protein epsilon)
- HIC1 (HIC ZBTB transcriptional repressor 1)
- MNT (MAX network transcriptional repressor)
- FANCB (FA complementation group B)
- DCX (doublecortin)
- BLM (BLM RecQ like helicase)
- BRCA1 (BRCA1 DNA repair associated)
- BRCA2 (BRCA2 DNA repair associated)
- ERCC4 (ERCC excision repair 4, endonuclease catalytic subunit)
- FANCA (FA complementation group A)
- FANCC (FA complementation group C)
- FANCD2 (FA complementation group D2)
- FANCE (FA complementation group E)
- FANCF (FA complementation group F)
- FANCG (FA complementation group G)
- RAD51 (RAD51 recombinase)
- RAD51C (RAD51 paralog C)
- XRCC2 (X-ray repair cross complementing 2)
- MAD2L2 (mitotic arrest deficient 2 like 2)
- UBE2T (ubiquitin conjugating enzyme E2 T)
- SBDS (SBDS ribosome maturation factor)
- FANCL (FA complementation group L)
- FANCI (FA complementation group I)
- FANCM (FA complementation group M)
- PALB2 (partner and localizer of BRCA2)
- CTC1 (CST telomere replication complex component 1)
- BRIP1 (BRCA1 interacting DNA helicase 1)
- SLX4 (SLX4 structure-specific endonuclease subunit)

Score 0.1 to 0.3 (2):
DPH1, TP53

Score below 0.1, mostly text-mined (151):
SGCE, RUNX1, EPO, CD34, FLT3, SF3B1, KMT2A, BCR, MECP2, RPS14, RN7SL263P, CSF3, JAK2, BCL2L10, CDKN1C, CDKN2B, CCR7, CSF2, DAPK1, MECOM, GFI1, NPM1, PIGA, U2AF1, PLCB1,
DDX41, DERL1, ASXL1, LINC01194, ABL1, ABR, APAF1, ATM, CCND1, BCL2, CAMP, CBL, CD14, CD33, CD38, CDKN1A, CDKN1B, CDKN2A, CD52, CRK, CTAG1B, CTNNB1, CUX1, CYP2B6, DCK,
TOR1A, EZH2, FGF1, FLT1, GATA2, GEM, GSTM1, GSTT1, GZMB, HFE, HIF1A, HOXD13, HRAS, HSPA9, HTC2, IL2, IL2RA, CXCL8, CXCR2, IRF1, ISG20, ITGB4, KIR3DL1, KRAS, MCL1,
MLF1, MMP1, MMP9, CD200, MPV17, MT1E, MVD, NBN, NCAM1, NRAS, NUP98, ABCB1, PLCG1, PLK1, MAPK8, PSMB6, PTEN, RAP1GAP, RARA, RELA, ROBO2, SCN4A, SCT, SRSF2, HLTF,
STAT3, SYT1, TCF4, THBS1, TK2, TLR2, UBE3A, WNT1, WT1, YY1, CDR3, IKBKG, MSC, ABCG2, ESPL1, STUB1, CIB1, ATG7, MRPL28, SEPTIN9, SUB1, CHEK2, PARK7, TBC1D9, PRAME,
PIGN, SETBP1, INTS1, DNAI1, DLL1, NXT1, PLCE1, TET2, QRSL1, CCL28, SLC12A9, LSM2, PRDM16, GORASP1, WNK1, BAALC, NDEL1, SGCZ, PDIK1L, CTAG1A, COL6A4P1, MIR21, PSC, LOC102724594, H3P9,
H3P10
